GO term: cutin-based cuticle development
Species: Arabidopsis thaliana
Database: Gene Ontology annotations
Description: The process whose specific outcome is the progression of the cutin-based cuticle over time, from its formation to the mature structure. Cutin-based cuticle is an extracellular structure composed of a covalently linked macromolecular scaffold of cutin and a variety of organic solvent-soluble lipids that are collectively termed waxes. Such structures are found on the external face of polysaccharide cell walls in land plants.
Identifier: GO:0160062
Parent terms: is a anatomical structure development
Child terms with annotated genes: cutin biosynthetic process (25)
Aspect: biological process
Evidence codes: IBA biological aspect of ancestor; IDA direct assay; IGI genetic interaction; IMP mutant phenotype

Genes annotated directly (24):
- AT5G33370 (GDSL-like Lipase/Acylhydrolase superfamily protein): acts upstream of or within, IMP PMID:28110092 | involved in, IBA
- KCS5 (3-ketoacyl-CoA synthase 5): acts upstream of or within, IDA PMID:10330468
- CER10 (3-oxo-5-alpha-steroid 4-dehydrogenase family protein): acts upstream of or within, IMP PMID:24014871
- ERA1 (Prenyltransferase family protein): acts upstream of or within, IMP PMID:31328223
- FBH3 (basic helix-loop-helix (bHLH) DNA-binding superfamily protein): acts upstream of or within, IMP PMID:26745719
- FBH1 (basic helix-loop-helix (bHLH) DNA-binding superfamily protein): acts upstream of or within, IMP PMID:26745719
- KCS7 (3-ketoacyl-CoA synthase 7): acts upstream of or within, IDA PMID:10330468
- CYP96A4 (cytochrome P450, family 96, subfamily A, polypeptide 4): involved in, IMP PMID:38456566
- LTP2 (lipid transfer protein 2): acts upstream of or within, IMP PMID:28289427
- KCS10 (3-ketoacyl-CoA synthase 10): acts upstream of or within, IMP PMID:10655527
- KCS21 (3-ketoacyl-CoA synthase 21): acts upstream of or within, IDA PMID:10330468
- AT2G33510 (ATP-dependent RNA helicase): acts upstream of or within, IMP PMID:26745719
- CER1 (Fatty acid hydroxylase superfamily): acts upstream of or within, IMP PMID:8718622
- GPAT2 (glycerol-3-phosphate acyltransferase 2): involved in, IGI with GPAT2, GPAT1 PMID:41003744
- KCS6 (3-ketoacyl-CoA synthase 6): acts upstream of or within, IDA PMID:10330468
- KCS13 (3-ketoacyl-CoA synthase 13): acts upstream of or within, IMP PMID:10074711
- KCS9 (3-ketoacyl-CoA synthase 9): acts upstream of or within, IDA PMID:10330468
- KCS14 (3-ketoacyl-CoA synthase 14): acts upstream of or within, IMP PMID:10074711
- AT1G50650 (Stigma-specific Stig1 family protein): acts upstream of or within, IMP PMID:28696222 | involved in, IBA
- NFXL2 (NF-X1-type zinc finger protein NFXL2): acts upstream of or within, IMP PMID:22516817
- KCS4 (3-ketoacyl-CoA synthase 4): acts upstream of or within, IDA PMID:10330468
- KCS1 (3-ketoacyl-CoA synthase 1): acts upstream of or within, IMP PMID:10074711
- GPAT1 (glycerol-3-phosphate acyltransferase 1): involved in, IGI with GPAT2, GPAT1 PMID:41003744
- MAX2 (RNI-like superfamily protein): acts upstream of or within, IMP PMID:24198318

Further genes annotated to more specific terms (22):
ANL2, AT3G05600, AT3G11325, AT4G24140, AT5G41900, BDG1, CER3, CER9, CYP77A6, DCF, GPAT3, GPAT4, GPAT5, GPAT6, GPAT7, GPAT8, LACS1, LACS2, MYB41, PEL3, RST1, SHN1
